Organism: Danio rerio
Source: Alliance of Genome Resources disease annotations
Evidence codes: IEA electronic annotation

Associated genes (1):
- hsd17b10 (hydroxysteroid 17-beta dehydrogenase 10): implicated via orthology, IEA based on HSD17B10 (Hsa), scu (Dme)

Disease: syndromic X-linked intellectual disability type 10
A syndromic X-linked intellectual disability characterized by mild intellectual deficit associated with choreoathetosis and abnormal behaviour that has material basis in mutation in the HSD17B10 gene on chromosome Xp11.22.
Identifier: DOID:0060810
Synonyms: 17beta-hydroxysteroid dehydrogenase type 10 deficiency; 17-Beta-Hydroxysteroid Dehydrogenase X Deficiency; 2-Methyl-3-Hydroxybutyric Aciduria; 2-Methyl-3-Hydroxybutyryl-CoA Dehydrogenase Deficiency; 3-Hydroxy-2-Methylbutyryl-CoA Dehydrogenase Deficiency; 3-Hydroxyacyl-CoA Dehydrogenase II Deficiency
Parent terms: is a syndromic X-linked intellectual disability; is a lipid metabolism disorder; is a Dyskinesias
